Organism: Homo sapiens
Source: Harmonizome dataset GeneSigDB Published Gene Signatures
Set type: PubMedID
Association: gene-PubMedID associations by PubMedID of publication reporting gene signature
Measurement: association by data aggregation

Genes (181):
PMP22, VEGFA, C5orf22, PNP, TSPAN5, DUSP5, TNC, ATF3, ADI1, FHL2, ADH5, PLAGL1, MEST, BABAM2, PTPRM, SLC6A8, MYH9, LGALS3, PLOD2, MST1, PRKCA, HMGB1, TAGLN2, CCN3, MGST1,
COASY, POLE4, GAA, ISG20, KL, LPCAT4, AGER, RND3, MYEF2, BDNF, COCH, CKB, ATG2A, GPI, ST14, IL1RN, DLX2, LAMA3, KYNU, KLF4, CXADR, H2BC5, TBL2, SORL1, ANKRD1,
GPX3, MYBL1, EIF1AY, KLHDC2, FIS1, TRAM1, POLR3H, PUM3, RUNX1, TSPAN7, STRN3, FAM120A, EFEMP1, POLR1H, SEM1, BMI1, PSMD11, AEBP1, LAD1, ECH1, ANXA1, NT5E, FLNB, SAXO1, HPCA,
MUC1, UCHL1, TTC39A, STAT6, HDGF, TULP2, VCPKMT, HINT1, KRT19, ISG15, KAT5, PTPRF, ARHGAP5, HLA-DRB1, LSM1, TMSB4X, SERTAD2, PMPCB, MGAT2, EVI5, PIP5K1A, ACOX2, ICA1, GSTZ1, SRI,
RPRD1A, ATP1B1, BAZ1B, BCHE, GNG10, PTPRG, ASIC1, LTBR, PSMA6, MITF, SAT1, MGST2, IGFBP5, NAGLU, DRG1, PIGF, CDKN2C, PSMC2, HLA-DQB1, AXL, GMPR, BCL7B, MYL6, EPRS1, NINJ1,
HLA-C, ITGA3, CLIP2, AGFG1, JUP, KBTBD11, SGCE, PDAP1, BRDT, ITGAE, ALCAM, HSPG2, SLPI, AOC3, ZNF532, EPAS1, DLC1, IFRD1, KCNK1, CAPN12, ABCE1, RANBP1, ETS2, PLIN2, RAB13,
SPINT1, DAPK1, LIMK1, CITED2, IL15RA, LDLR, IFI16, PON2, FAH, RABGGTB, CD46, PLAT, EIF1, IGFBP3, GSTT1, ADRB2, HERC4, CLDN4, ABCC3, ABLIM1, CSF1, TGFA, GTF2A2, IDI1, FCGRT,
WDR26, IRS1, MAP1B, PTP4A1, IL32, PROS1

Gene list: 15520196-SuppTable3
Study: PMID:15520196
Link: http://genesigdb.org/genesigdb/signaturedetail.jsp?signatureId=15520196-SuppTable3
